# swimming

Organism: Sus scrofa
Source: Gene Ontology annotations
Aspect: biological process
Evidence codes: IEA electronic annotation

Self-propelled movement of an organism from one location to another through water, often by means of active fin movement.

Genes annotated directly (1):
- EP300 (E1A binding protein p300): involved in, IEA

Identifier: GO:0036268
Parent terms: is a locomotion
